Organism: Homo sapiens
Source: MSigDB 2026.2.Hs, KEGG MEDICUS pathways

Members (23):
CACNA1A, CACNA1B, GNAI1, GNAI2, GNAI3, GNAO1, GNB1, GNB2, GNB3, GNB4, GNB5, GNG10, GNG11, GNG12, GNG13, GNG2, GNG3, GNG4, GNG5, GNG7, GNG8, GNGT1, GNGT2

Gene set: KEGG_MEDICUS_REFERENCE_GBETA_GAMMA_CACNA_SIGNALING
Pathway Definition from KEGG: (GNAI,GNAO) // (GNB+GNG) -| CACNA1A/B. Gbeta/gamma-CACNA signaling. Pathway ID: N01899. Pathway type: Reference. Pathway class: nt06544 Neuroactive ligand signaling.
Exact source: N01899
